Organism: Homo sapiens
Source: Enrichr library Rare Diseases AutoRIF Gene Lists
Set type: genes associated with a disease
Resource: https://amp.pharm.mssm.edu/geneshot/

Genes (76):
- KCNQ1 (potassium voltage-gated channel subfamily Q member 1)
- AGA (aspartylglucosaminidase)
- RHO (rhodopsin)
- NOTO (notochord homeobox)
- MIP (major intrinsic protein of lens fiber)
- TTR (transthyretin)
- HGF (hepatocyte growth factor)
- KCNQ2 (potassium voltage-gated channel subfamily Q member 2)
- JAK2 (Janus kinase 2)
- UBC (ubiquitin C)
- LRP4 (LDL receptor related protein 4)
- PRKN (parkin RBR E3 ubiquitin protein ligase)
- MUSK (muscle associated receptor tyrosine kinase)
- UCHL1 (ubiquitin C-terminal hydrolase L1)
- AIRE (autoimmune regulator)
- TGFB1 (transforming growth factor beta 1)
- POMC (proopiomelanocortin)
- OSM (oncostatin M)
- REN (renin)
- PTH (parathyroid hormone)
- NODAL (nodal growth differentiation factor)
- HBA1 (hemoglobin subunit alpha 1)
- BCR (BCR activator of RhoGEF and GTPase)
- KY (kyphoscoliosis peptidase)
- PNP (purine nucleoside phosphorylase)
- CST3 (cystatin C)
- GALE (UDP-galactose-4-epimerase)
- CYP19A1 (cytochrome P450 family 19 subfamily A member 1)
- MAG (myelin associated glycoprotein)
- BID (BH3 interacting domain death agonist)
- IL1RN (interleukin 1 receptor antagonist)
- IGLJ3 (immunoglobulin lambda joining 3)
- HDC (histidine decarboxylase)
- AQP4 (aquaporin 4)
- C3 (complement C3)
- NTM (neurotrimin)
- SCT (secretin)
- MAL (mal, T cell differentiation protein (MAL blood group))
- CD38 (CD38 molecule)
- CD34 (CD34 molecule)
- CNTN1 (contactin 1)
- SLA (Src like adaptor)
- EGFR (epidermal growth factor receptor)
- CDR2 (cerebellar degeneration related protein 2)
- GAN (gigaxonin)
- EPO (erythropoietin)
- VEGFA (vascular endothelial growth factor A)
- IGLV1-40 (immunoglobulin lambda variable 1-40)
- CDR1 (cerebellar degeneration related 1)
- SRI (sorcin)
- DAO (D-amino acid oxidase)
- POLE (DNA polymerase epsilon, catalytic subunit)
- PTX3 (pentraxin 3)
- CCND1 (cyclin D1)
- FGF2 (fibroblast growth factor 2)
- EGF (epidermal growth factor)
- PGD (phosphogluconate dehydrogenase)
- PEPD (peptidase D)
- FAP (fibroblast activation protein alpha)
- PIP (prolactin induced protein)
- TNF (tumor necrosis factor)
- CD4 (CD4 molecule)
- HIF1A (hypoxia inducible factor 1 subunit alpha)
- INA (internexin neuronal intermediate filament protein alpha)
- TAT (tyrosine aminotransferase)
- CXCR4 (C-X-C motif chemokine receptor 4)
- NUMB (NUMB endocytic adaptor protein)
- CAD (carbamoyl-phosphate synthetase 2, aspartate transcarbamylase, and dihydroorotase)
- CRP (C-reactive protein)
- IL6 (interleukin 6)
- HP (haptoglobin)
- CD68 (CD68 molecule)
- GLA (galactosidase alpha)
- IGLV1-44 (immunoglobulin lambda variable 1-44)
- SELL (selectin L)
- CD19 (CD19 molecule)

Gene set: POEMS syndrome
